Disease: corneal ulcer
Species: Homo sapiens
Database: Alliance of Genome Resources disease annotations
Description: Loss of epithelial tissue from the surface of the cornea due to progressive erosion and necrosis of the tissue; usually caused by bacterial, fungal, or viral infection.
Identifier: DOID:8463
Synonyms: Ulcerative Keratitides; Ulcerative Keratitis
Parent terms: is a keratitis; is a Ulcer; is a Eye Infections
Evidence codes: IEP expression pattern

Associated genes (3):
- IL6 (interleukin 6): marker, IEP PMID:12714388
- MUC5AC (mucin 5AC, oligomeric mucus/gel-forming): marker, IEP PMID:16251127
- TNF (tumor necrosis factor): marker, IEP PMID:12714388
